Gene set: Fatty acid hydroxylase-associated neurodegeneration
Species: Homo sapiens
Database: Enrichr library Rare Diseases AutoRIF ARCHS4 Predictions
Set type: genes associated with a disease
Resource: https://amp.pharm.mssm.edu/geneshot/

Genes (200):
BTBD2 SNPH NRBP2 SH2B1 MBP ATP6V0C MT-ND3 PI4KA TOLLIP ACADVL KCNJ9 GAK VWA1 TMEM259 MAPK8IP3 RAB11B PPP1R12C PLEKHB1 SCAF1 RUSF1 RUNDC3A CALM3 PPP6R2 LGI3 NRGN
ARFGAP1 TEF EPB41L1 DNAJB2 BCL2L2 RNF208 POR TUBB4A BRSK1 ULK1 HIP1R MAP3K10 TMEM250 MXD4 TMEM129 TAOK2 TLE5 CIC CLSTN3 ENTPD6 ZSWIM8 CARNS1 FASTK ASPNAT CEP170B
TOM1L2 DAB2IP CPLX1 FHIP2B PRKAR1B ATXN7L3 KIAA0513 ADGRL1 SLC22A17 ITPK1 INF2 SPTBN4 ZNF865 FAIM2 MGAT4B FBXO31 TNK2 PRRT1 SLC38A10 FBRSL1 TMEM151A ADD1 AP3D1 GDI1 MED25
MAP2K2 ZER1 MAN2C1 MOG AIFM3 EFHD1 HCN2 TMEM184B DVL1 LMTK1 WBP2 ALDH2 SNCB SRCIN1 CDK18 SCAMP5 LMTK3 ATN1 PRR18 SBF1 RP5-1187M17.10 SGSM2 TSC2 GPRC5B CERCAM
MAG DBNDD2 TPPP THRA NUCB1 GRIN1 MIB2 NCDN SNRNP70 CLCN7 DMTN PC PKD1 ZBTB7A KCNH3 INTS1 HAPLN2 ANAPC2 SEPTIN5 MCF2L GAS2L1 DNM1 STRN4 MAPRE3 CAPNS1
RAB11FIP3 RNF187 MGRN1 MAPK8IP2 EPN1 WDTC1 SLC25A23 PAQR6 PTOV1 CDIP1 TNS2 CD81 SEPTIN4 RAPGEF3 VAMP2 CC2D1A ABHD17A IGSF8 SPRYD3 KLC2 TMEM63A ST6GALNAC6 PACS2 ACAP3 MIGA2
PPFIA3 APLP1 MAPK8IP1 LYNX1 RAP1GAP SLC66A2 PTPN23 SIN3B RHOT2 DLG4 DNM2 PNMA8B PNPLA2 AGAP3 UBXN6 ZNF358 PLXNB3 USF2 LMF2 CA11 SH3GLB2 CYB5R3 DGKZ KIFC2 GIT1
ADORA1 RALGDS TMEM94 SREBF1 EML3 KIAA2013 ABR MAPK11 MTURN GSK3A SYN1 ABCA2 TPRG1L ATG9A PIP5K1C BOK CAMSAP3 NGEF CAMTA2 MINK1 DGCR2 SLC17A7 TMEM235 MYRF CEND1
